ISG20L2 (Homo sapiens): relations recorded in curated interaction databases

ISG20L2 interacts with ANAPC15 (BioGRID) [PMID 33961781]; ANOS1 (BioGRID) [PMID 33961781]; CDK16 (IntAct/BioGRID) [PMID 26496610]; CENPA (BioGRID) [PMID 34079125]; CRK (IntAct) [PMID 17474147]; EML1 (IntAct/BioGRID/HPRD) [PMID 16189514, 19060904]; ESR1 (IntAct/BioGRID) [PMID 31527615]; ESR2 (BioGRID) [PMID 29509190]; FOXA1 (BioGRID) [PMID 27926873]; FYN (IntAct) [PMID 17474147]; GNL2 (BioGRID) [PMID 33961781]; GRB2 (IntAct) [PMID 17474147]; GRSF1 (BioGRID) [PMID 32877691]; H1-2 (IntAct/BioGRID) [PMID 30021884]; H1-4 (IntAct/BioGRID) [PMID 28514442, 33961781]; H4C1 (BioGRID) [PMID 30804502]; H4C11 (BioGRID) [PMID 30804502]; H4C12 (BioGRID) [PMID 30804502]; H4C13 (BioGRID) [PMID 30804502]; H4C14 (BioGRID) [PMID 30804502]; H4C15 (BioGRID) [PMID 30804502]; H4C16 (BioGRID) [PMID 30804502]; H4C2 (BioGRID) [PMID 30804502]; H4C3 (BioGRID) [PMID 30804502]; H4C4 (BioGRID) [PMID 30804502].
ISG20L2 interacts with H4C5 (BioGRID) [PMID 30804502]; H4C6 (BioGRID) [PMID 30804502]; H4C8 (BioGRID) [PMID 30804502]; H4C9 (BioGRID) [PMID 30804502]; HSPB1 (IntAct/BioGRID) [PMID 25277244]; IFI16 (BioGRID) [PMID 31665637]; JUN (IntAct) [PMID 25609649]; LINC02912 (BioGRID) [PMID 33961781]; MKI67 (IntAct/BioGRID) [PMID 26949251]; MNDA (IntAct/BioGRID) [PMID 25665578]; MYC (BioGRID) [PMID 35013218, 36424410]; MYCN (BioGRID) [PMID 35013218]; NCK1 (IntAct) [PMID 17474147]; NPM1 (BioGRID) [PMID 35271311]; PDCD11 (BioGRID) [PMID 33961781]; PLCG1 (IntAct) [PMID 17474147]; POLR1G (BioGRID) [PMID 34079125]; PPAN (IntAct/BioGRID) [PMID 28514442]; PSPC1 (BioGRID) [PMID 35271311]; RACK1 (BioGRID) [PMID 35271311]; RAF1 (BioGRID) [PMID 36244648]; RARA (BioGRID) [PMID 35271311]; RPL19 (BioGRID) [PMID 33961781]; RPL3 (BioGRID) [PMID 33961781]; RPL31 (BioGRID) [PMID 34079125].
ISG20L2 interacts with RPS24 (BioGRID) [PMID 34079125]; RPS6 (BioGRID) [PMID 34079125]; RRP1B (IntAct) [PMID 20926688]; SRC (IntAct) [PMID 17474147]; SUCO (IntAct/BioGRID) [PMID 26496610]; SURF6 (BioGRID) [PMID 33961781]; ZBTB47 (BioGRID) [PMID 33961781]; ZC3H18 (BioGRID) [PMID 29298432]; ZRANB1 (BioGRID) [PMID 35944360].